Organism: Gallus gallus
Source: miRDB v6.0
Method: targets predicted by MirTarget, scored from 50 to 100; a score above 80 is most likely real

Predicted targets, score 80 to 90 (279):
CNKSR2, EDA, TMEM181, EPCAM, GRM7, PPM1K, PNISR, ADAMTS6, SEMA6D, SACK1F, CCSAP, STXBP5, RAI14, RGS8, RRN3, TRAF6, GAS2L3, LIPT2, ZER1, MPZL2, KLHL18, ARHGAP20, KCNJ2, AGO1, GRIA3,
MOB3B, NFATC2, C1QL1, CRYM, MYLK, CTNNAL1, TEDC1, ZNF280D, HAPSTR1, ARHGAP25, RSPO1, ARHGAP39L, CRH, FAM151B, COBLL1, TRIM23, PABIR2, YWHAH, CTDSPL, GK2, MTOR, DMXL1, PDCD5, RAB23, PDYN,
RGS9, RNASE6, CLIC5, IST1, SLC40A1, PELI2, EED, ARPP19, BTF3, ZCCHC24, AAR2, HEPHL1, WSB1, GCN1, UHMK1, HSPA4L, MAN1A2, CCR7, MCM3AP, NANP, PLCE1, MAGI3, DNAJC6, ANLN, ADARB2,
CAPZA2, TMPRSS3, CPEB2, CLNS1A, ICA1, CREBRF, OSBPL3, COLQ, NEXMIF, DCAF12L2, CNNM2, MAT1A, DYNLT3, RPAIN, RAP2A, SMURF2, TSPAN17, CD8A, CHAC1, C1GALT1, LOC107051846, EZH1, DAGLA, TBL1XR1, MVB12B,
PHF19, ADPRHL1, SALL3, XKR4, G0S2, IL33R, ADRB2, RESF1, RORA, H6PD, SSR1, RNF111, CUL2, RBM6, IARS, ADAT1, FAT4, SYNE3, SARNP, YARS, SNX24, PHKA1, MAP1LC3A, SELENOO, NKD1,
EPB41L4B, CELF6, DOCK11, KRT75L2, LRIG1, PIK3R1, TSC22D2, SDF4, DNAJC19, EIF4E3, KCTD20, TNFAIP3, HNMT, SLC45A3, N4BP1, CCDC43, STK39, TNFRSF13B, CDC37L1, RAB11B, CALM1, IMPAD1, RARB, CAPN9, TROVE2,
NT5DC3, CLOCK, SMNDC1, RERG, SYT14, MYEF2, LOC418927, CGAS, CHMP5, FAM217B, NATD1, DNAJC16, RAB9B, INSR, ADCY5, KCTD7, LOC101748913, SIAH1, SLC6A12, SREK1, RIOK3, NEBL, MTHFR, ZMAT3, LOC121106448,
ANKRD10, PLEKHB2, LIN28B, SLC4A4, NKX2-1, ARHGAP19, SELENOI, PHKA2, FAM81A, DAB1, ARMH4, SSH2, KPNA3, HAGH, SERPINB2, MYO1E, HDAC1, PIM1, NUP50, PPM1L, PRDM4, ITGBL1, MEOX2, ZFYVE28A, MYRIP,
ARL3, MED26, PCSK1, RECQL5, ZBTB46, ADAMTS5, TAB3, SOCS6, ARPC5L, SRPRA, DOCK7, CEBPZ, NPY5R, TTC39B, RAB9A, TOLLIP, NUDT4, CSMD2, PLA2G15, PASD1, TPD52L2, ZDHHC23, GDE1, PDPK1, DCAF4L2,
TP53INP2, RAB32, PRKCZ, CCNYL1, RCBTB2, YWHAQ, XK, IL2RB, PPM1H, HIPK3, KALRN, LOC422442, PLA2G4B, FNIP2, KLHDC8A, IL31RA, UBN2, NOS1, DUSP7, SCRG1, SMYD3, SNRK, PEX11A, USP12, TCAIM,
ZNF292, MYO5A, PI4K2B, WWP1, CMPK1, NOC4L, NTNG2, ZDHHC21, OPRL1, FAM199X, SNX8, ST3GAL2, IFFO2, PTGFR, PLXNA2, DLL4, SLC35B1, KCNA6, CDR2, USP31, SLC6A11, RPS6KA3, SHKBP1, QKI, ZNF652,
ZC3HC1, SLC25A42, HIC2, RAPGEF6

Predicted targets, score 90 to 100 (209):
LGI2, DLL1, BAALC, SMURF1, SHROOM2, NAGPA, SCAF11, CHRNA5, LYN, RUBCN, STC1, STOX2, AAMDC, ABL2, BTAF1, STRADB, CNTNAP1, PHC3, COL12A1, TTC39A, PHF13, JAG1, HELZ, PPP2R5C, PTPN3,
ONECUT2, WIPI2, TMEM55A, SIK1, HGF, ADRA2C, NSMF, CAPN7, SMAD7B, UBXN7, HVCN1, RNF34, TMEM120B, RAB40B, RIMKLB, C1orf21, ARHGAP5, AP1M1, TBPL1, DDX3X, STXBP3, PTPN14, ADAMTS3, ZCCHC2, FAM78A,
TENM2, CSDE1, ENTREP1, VAT1, PPM1E, CAMSAP1, ACBD5, HLF, CDCA4, KPNA6, BTRC, SPRY4, TCEB1, DPP9, NEMP1, AVL9, SGK1, RELN, ATP6V1B2, LYPLA2, NEDD4, ATXN2, CCDC85C, USP15, CHMP2B,
IGSF9B, CHIC1, UBR3, RICTOR, MB21D2, DCLK1, TRMT9B, EPHA5, FBXW7, JAKMIP3, SYNRG, FANCI, KIF21A, PISD, PICALM, ATP13A3, ANKRD26, BICD1, MTMR3, ULK1, GPAT3, UBASH3B, CCL19, MIEF1, BCL7A,
SLC4A8, SEC24A, TOMM34, PCDH9, ZCCHC6, RNF10, NUFIP2, LRRC32, USP42, GEN1, CNOT6L, SOS2, USPL1, RAD51B, SUCO, TMTC2, USP25, IHH, DPH3P1, SMAD7, CCNE1, SLC12A2, UBE4B, FEZ2, WEE1,
ERLIN2, ZNF367, ACSL3, KANK1, CCNJL, TLK1, AKT3, POU2F1, PLXNA1, SNX16, RNF216, EMC2, ATG4B, FOXK1, TFDP2, SVEP1, SLIT2, KL, KIF5C, ETNK1, CHCHD3, PTDSS1, ANKS1A, KIF1B, BRD1,
CEP85L, NF1, PAPPA, GFER, KIAA1958, PLPP3, MBNL2, RND1, PTPRR, ZFHX4, PAFAH1B1, SLC25A37, RNF43, LRRTM1, GPR63, TGFBR3, SYNGAP1, DNMT3B, RASSF8, TTPA, PCDH17, PLPP1, NXPE3, IPO7, CPEB3,
FGF7, SKI, UHRF1BP1, ALS2L, DPP8, CDK17, XKR6, CACUL1, USP3, TMC7, LSM11, ZFR2, PRKAR2A, ZBTB43, SLC12A7, LOC419409, RECK, IGDCC3, SESN1, NBEAL1, EXPH5, ZNRF2, LURAP1L, DGKQ, IRS4,
CHD2, PAK3, SALL1, MFN2, MOB4, MSMO1, NOL4L, E2F3, KIAA0930

Transcript models since retired from RefSeq, score 80 or more (280):
XM_015282794, XM_015289957, XM_004937731, XM_015277123, XM_015284939, XM_015283860, XM_015294352, XM_004935338, XM_015291136, XM_015300475, XM_015282884, XM_015291728, XM_004937722, XM_015300383, XM_015290860, XM_015283857, XM_015284941, XM_015293823, XM_015300399, XM_015274411, XM_004940500, XM_015274443, XM_015301124, XM_015281836, XM_015290428,
XM_015294874, XM_015291132, XM_015276519, XM_015281900, XM_015282815, XM_004937533, XM_015278388, XM_015294842, XM_015276619, XM_015300124, XM_015276553, XM_015300476, XM_015286387, XM_015290856, XM_015281029, XM_422773, XM_015299075, XM_015300200, XM_015302242, XM_015282887, XM_004940510, XM_015296519, XM_015279757, XM_015284942, XM_015294839,
XM_015284829, XM_015283859, XM_004947757, XM_015283984, XM_015295324, XM_015290453, XM_015280698, XM_015287487, XM_015282891, XM_015281819, XM_004949588, XM_015275926, XM_015285288, XM_015292248, XM_015282882, XM_415406, XM_015285434, XM_015274436, XM_015292067, XM_015299636, XM_004937723, XM_015289011, XM_015274401, XM_015286386, XM_420182,
XM_015272814, XM_015282793, XM_015291947, XM_004942673, XM_015294195, XM_015294250, XM_015291143, XM_015299635, XM_015294314, XM_015287475, XM_015300384, XM_015278496, XM_015278708, XM_015277937, XM_001235392, XM_015281898, XM_015282890, XM_015278160, XM_015291131, XM_015275297, XM_015290857, XM_015281832, XM_424684, XM_015292118, XM_015288805,
XM_004934760, XM_015279063, XM_015287273, XM_015280066, XM_015274382, XM_015290822, XM_015283749, XM_415936, XM_015294841, XM_416008, XM_015282892, XM_003642463, XM_015281061, XM_004940505, XM_015291146, XM_015300400, XM_004937283, XM_426268, XM_015283863, XM_015275798, XM_015284730, XM_015290433, XM_015278922, XM_004940502, XM_015281935,
XM_015291139, XM_015282814, XM_015291937, XM_015290450, XM_015284212, XM_015280718, XM_001234658, XM_015299078, XM_015299073, XM_415651, XM_004939911, XM_015291515, XM_015287486, XM_015291988, XM_004940602, XM_015299079, XM_015276556, XM_015281040, XM_015277124, XM_015279660, XM_015288794, XM_015290449, XM_015292784, XM_015290266, XM_015285289,
XM_015297239, XM_004942746, XM_419698, XM_015281048, XM_015300479, XM_004940506, XM_015290855, XM_015291140, XM_015280746, XM_015274440, XM_015274392, XM_015296153, XM_015282885, XM_015291943, XM_015277630, XM_015276394, XM_015290375, XM_421964, XM_015281831, XM_004941065, XM_015291942, XM_004940601, XM_015277328, XM_015287489, XM_015274425,
XM_015275298, XM_004939917, XM_015290427, XM_015299634, XM_415178, XM_015299077, XM_015274385, XM_420892, XM_015291130, XM_004939910, XM_015300127, XM_015282881, XM_015283854, XM_015294875, XM_015281936, XM_015286513, XM_015280512, XM_015299072, XM_015277329, XM_015289410, XM_015274431, XM_015281838, XM_015291135, XM_015292386, XM_015288813,
XM_015288799, XM_015280738, XM_015284937, XM_004935339, XM_004940617, XM_015283855, XM_015291145, XM_015275800, XM_004940501, XM_015291944, XM_015281833, XM_015294193, XM_015275283, XM_015284514, XM_416715, XM_015290861, XM_004937284, XM_015300478, XM_015284398, XM_015290457, XM_015290455, XM_015291128, XM_004934761, XM_004937725, XM_015276399,
XM_015297713, XM_418290, XM_015275281, XM_015282883, XM_015301620, XM_015291127, XM_004947452, XM_015288705, XM_015280742, XM_015294199, XM_015276393, XM_015290456, XM_015275797, XM_015281043, XM_015277284, XM_415108, XM_015292610, XM_015282886, XM_015284938, XM_015284554, XM_015274407, XM_015280065, XM_004947756, XM_015283011, XM_015283382,
XM_015291940, XM_015276873, XM_015278444, XM_015286905, XM_015275300, XM_015274396, XM_015282889, XM_015294376, XM_015291945, XM_015278953, XM_015294840, XM_015299023, XM_015296321, XM_015290451, XM_015281364, XM_415304, XM_015291134, XM_015291129, XM_015279663, XM_015291781, XM_015277945, XM_015284940, XM_015276555, XM_015291941, XM_015289832,
XM_015282888, XM_015291986, XM_425086, XM_004934455, XM_004941554

microRNA: gga-miR-15a
